GOBP_POSITIVE_REGULATION_OF_CELLULAR_COMPONENT_ORGANIZATION
Homo sapiens, MSigDB 2026.2.Hs, GO biological process

positive regulation of cellular component organization

Exact source: GO:0051130

Members (1043):
S100A9, WNT5A, PHIP, APLN, CCL26, DOCK11, SPACA3, ST8SIA2, CBLL1, LIG4, TENM2, VSTM5, NEUROD2, SUMO1, TTBK1, CHODL, MEGF8, CARMIL1, RPS3, MMP1, FIS1, CALCOCO2, MASP2, SYT5, TPM1,
OCLN, PLCG2, VPS4B, FBXO4, BAD, PIK3CA, ACD, DOC2B, LDLRAP1, ARF6, RAP1B, PLEKHM1, DAB2, BMP10, NDRG4, MAPK1, TENM1, SIRT2, BDNF, G3BP2, APBB1, IFNG, ROBO3, RB1, CDKL5,
PARP6, ABCA13, DNM1L, OR6A2, MIR1-1, SHCBP1L, EEF2K, OOEP, CALY, CNOT6, MAPK15, SWAP70, EDN1, SLX1B, SNX18, CUX1, ENDOG, EHD1, HIP1, COLGALT1, CLIP3, PPP1CA, DRD3, CUX2, NRDC,
LATS2, TOM1, PAN3, TNKS2, RPH3AL, GPSM2, NCAPH, APOA1, NPM2, BNIP3, EMILIN1, TFR2, POPDC1, TGFB1, MPP7, BAX, HPSE, PPP1R35, PRKCE, ACVRL1, RGCC, APOE, RET, GPC2, MECP2,
ALKAL1, CD28, TP53, PICK1, ITGB1BP1, SKA1, BICD1, INS, CDC42EP2, TSLIG3A, MASP1, ARMCX5-GPRASP2, C2, KATNB1, SIVA1, NUP62, CORO1C, EP300, HSP90AA1, RALB, ENC1, PIK3R1, PCSK9, GOLGA4, HNRNPA1,
MIEF1, ACTL6A, RREB1, WNT4, PARK7, UVRAG, TRPC5, CALR, IRGM, GSN, CD300LF, ZDHHC15, CLIP1, BMP5, WNT1, HAMP, TLR4, SIRT6, GPM6A, C15orf62, IL2RB, FYCO1, EPHA4, CFL1, NTRK1,
MYD88, DLG5, GNL3, SYT3, SNCA, ENPP2, SLITRK5, PRR3, FSCN1, EPHB2, ABCA1, NPR2, RIT2, DLG4, TGFB2, DPYSL3, CNOT1, HDAC6, WASHC5, FBXO38, FNBP1L, DYNC1H1, C2CD5, LNPK, SLC18A3,
SYT4, CCT8, EPS8L1, STIL, AGT, SLX1A, PTPRD, CNTF, WASF3, ATP1B2, NPHP4, PRKD1, CBFA2T2, ABCB4, STRA8, FERMT1, PACSIN1, ABCB7, METRN, MISO1, MARCHF5, AP2M1, SMAD4, GBP2, NPHP1,
GREM1, PROX1, MYLK3, KCTD10, EVL, STK26, SFTPD, GHRL, MMP3, PLCE1, DVL3, MERTK, CD53, PLXNB3, CCP110, CCT4, CD36, PLXND1, PLEK2, NOX1, ALK, PAFAH1B1, ISG15, SRPX2, BMF,
GPX1, ADRB2, SSH1, MIR20A, CDC20, LMOD1, TNN, UBE2C, RHOA, NAV3, BIN1, ZNF205, APELA, BMP2, AMIGO1, DHX36, MAGI2, BMPR2, IL5, MAPRE3, MYO3B, RPH3A, PAK1, ZFYVE27, EFEMP2,
PTPN22, C11orf98, CLU, SF3A2, ENTR1, SYT2, ARHGAP35, CLSTN3, PLXNB1, PPT1, CD63, NRXN1, LRRC4C, USP8, NRG1, NABP2, PTGES3, MAP1B, HFE, NEK2, ADGRB1, CYBA, APOA2, TPPP3, RBX1,
SMPD1, SLAIN2, HTT, TPPP, ADCY7, RAC1, PUM2, SNX3, MIR133B, MSTO1, ANO6, MAP2K7, SMCR8, MELTF, TNXB, IL1RAPL1, PML, AVIL, PLXNA3, ITGA6, VLDLR, GSK3A, BIK, ABL1, CDC23,
PRKCA, ASAP1, SDCBP, OBSL1, CARMIL2, ADCK1, PTK2B, INO80, PLK1, APLNR, CAPRIN2, VASP, CDK5R1, ANXA2, PRRT2, YME1L1, ATRX, BRCC3, PPP3CC, BTK, CDC42EP1, CLASP1, CX3CL1, POC1B, SLITRK4,
SIRPB1, FER, CFB, PRDM9, CDC42EP3, PIP4K2C, SOD1, PMAIP1, ARHGEF10, SH3PXD2B, CYFIP1, PLK5, PTPRC, SKA3, CXCL12, SLITRK6, IFT88, CDK1, FES, BECN1, RALBP1, MAPK14, RHOC, USP33, LMAN2,
FERMT2, ARPC2, TERF2, ROCK2, G3BP1, ABCA3, WNT7A, TRPV4, SNX30, EPS8L3, PINK1, FNIP2, CLDN5, PLD3, NFRKB, BAIAP2, CCL2, TF, B2M, PPP2CA, CREB1, FZD4, PDCD6IP, MIR205, BAIAP2L1,
EPHA2, FLNA, IL15RA, ANKRD28, IGF2, CAV1, SCN1B, GPER1, IL1RAP, CD47, SPIDR, ARSB, HSPA1A, KDR, LTK, MAP3K4, DCN, GNAS, CTTN, AR, CDKL3, RETREG3, CLSTN2, TGFB3, FCGR1A,
MIR27B, HSPA1B, FUT9, IGF1, SASS6, WDR45, LRP8, HCK, AHNAK, TFPT, SEPTIN7, JMJD4, TBC1D24, MARK4, TLR9, CDC42EP4, CBL, C4B, OXT, ABL2, HNRNPA2B1, NAF1, ANAPC11, CRB3, MAPRE2,
TYROBP, GRIP1, TLR6, DTNBP1, CDC42, PLEK, NEDD9, CCL24, NLGN3, POT1, VPS28, WRAP73, SLAIN1, STMN2, INSR, CAND1, DGKD, CHEK2, DUSP3, IL4, CSF2, RAB3GAP1, APPL1, AZU1, SERPINI1,
RGS2, SYT9, PDE4DIP, UNC13B, IGF1R, P2RY12, BAK1, EPHB1, DCSTAMP, NDNF, NCK2, CLSTN1, EZH2, TERF2IP, FCN1, MBL2, LATS1, HAS3, RELN, SH3GLB1, TBX5, ARRB1, SLITRK1, CSF3, CDH17,
CDC42EP5, STMP1, MIR222, TPR, SYT11, MYO3A, RAP1A, FCN2, IL15, TAL1, TPPP2, GPIHBP1, ARHGEF15, ADAM9, AURKA, ZNRF2, SIRPA, SHANK3, DEF8, ANGPT1, FCGR1BP, SLC30A1, PSRC1, DOCK2, MSTN,
ANXA2P2, SYT7, SEMA4D, IER3IP1, SCGB3A1, DCTN1, PNKP, THBS2, NCKAP1, YY1, WASF1, RAB31, SERPINF1, CEP120, DRD2, AGRN, IL17A, TRIM65, CRACD, PTPRJ, CFP, RUVBL2, PXN, ACTR8, EPHB3,
RUFY3, KAT2A, GNL3L, PSMC5, SEPTIN9, ANAPC2, DKC1, SCARB2, AHI1, TRAK1, STAP1, MDK, EPS8, SLIT2, TREM2, RTEL1, PARN, DMD, APC, ZMYND8, RAPGEF6, DSG3, STING1, SPAST, TERF1,
CXCL13, THY1, ATM, SHOX2, FCGR2A, RAC2, UBAP2L, DRG1, MOAP1, CUL3, CDK2, EPO, INO80C, FLOT1, SORBS3, SEMA5A, NCKAP1L, ANKRD27, PLA2G3, PLD4, PPP1R10, SLITRK3, ANLN, EHD2, ACTN2,
RAD21, FCHSD1, SKIL, DBN1, TIRAP, MAPKAPK5, TRIM32, XRCC4, WNT3A, SELE, RACK1, CDH2, AMBRA1, PLAUR, RAPGEF2, ADD1, MTSS1, EPGN, RAP2A, SIRPG, CFL2, CNTNAP2, NUMBL, PRAP1, MAP3K13,
COLEC11, TNF, SHTN1, FIG4, CDK5RAP2, FAM162A, PIEZO1, KCTD17, RAB8B, EIF4G1, KAT2B, ELAPOR1, DVL1, PPM1E, CAPRIN1, ARRB2, PRKN, FNIP1, SYT1, EPS8L2, MAPK8, TUBB2B, MAD2L1BP, FZD1, TNIK,
IL2RG, KAT5, MAVS, SERPINE1, CLRN1, KLF4, KCNK6, SCIN, PRKCI, NCK1, DAB2IP, NTRK2, GRN, ATOH7, TSG101, EPHA1, SMC5, LIMK1, JUP, SLN, ZDHHC2, SPIRE1, SDC4, RGMA, WRAP53,
FEN1, RALA, STAU2, IL1B, TAPT1, HIP1R, NES, ABCC8, TGFA, KIDINS220, CFLAR, HAP1, ALKAL2, CDH5, GPRASP3, SAXO1, VIM, LRP1, MIR183, PAK4, MARK2, CAMK1, FCHSD2, MIR221, RAB27A,
PLD6, WASHC2C, POU4F2, BBC3, CASR, MAP4K4, PAN2, IL1A, GPC3, BOK, NEDD4L, REDIC1, PTK7, MAPK3, VPS35, RIPOR2, DHX33, RAPGEF3, SNX4, MACROH2A1, BUB1, TGFBR1, MMP9, DLGAP5, CAMK1D,
WIPI1, FCGR2C, H1-1, SUB1, MFF, BCL11A, APOC2, SYNJ1, PIP4K2B, DMRT1, MED25, DSCAM, CDC50A, SNX9, HRAS, SLF2, CCL11, CAPN2, SDC1, IL6, FRMPD4, SYNPO2L, BMP7, TNFSF10, P3H1,
NCAPD2, OSBP, CLN3, NUMA1, TRABD2B, SS18L1, PDGFB, ATF1, SGIP1, BRK1, LRRC4B, LGALS3, CCT3, P2RX7, SFRP1, NCAPG, RAB21, TESK1, SRC, RAB11FIP3, RABL3, BID, ANAPC7, ATG5, MUL1,
SLC11A1, ABI2, RAD50, NF2, NEK7, ESPL1, ERCC1, ANKRD53, TEK, VTN, TMEM216, TSC1, SYT13, TOR1A, ISLR, TOX, ROBO2, ANXA1, SERPINF2, LMOD2, SYT8, NVL, SFRP4, SYK, LRP5,
ZNF804A, GRID2, SLX4, SPAG5, NCKIPSD, MAP6, CCT5, HRK, GBP5, CCT6A, STX18, SEMA7A, TRIM58, ITGA2, ZNRF1, WASHC1, LCN2, INO80D, NDEL1, PDPN, ACE2, MIR21, SMC4, TFRC, MACF1,
CTNNB1, AJUBA, TINF2, PLXNB2, TRPV2, C4A, HYAL1, L1CAM, STYXL1, C3, SSBP1, SYNDIG1, VCP, FHOD3, ZDHHC5, LIMA1, NSMCE2, TWF2, MNS1, STAT3, MYOD1, ABCA7, LRSAM1, SLF1, CAMK2B,
ARL2, GATA2, PTK2, ARHGEF10L, FEZ1, KHDC3L, GAS6, IQSEC1, WNK1, NTN1, AURKB, AKIRIN1, GIT1, STXBP1, MICU1, APP, PLCB1, S100A10, NUSAP1, EGF, SMAD1, PTN, SETX, WHAMM, MCOLN1,
MAPT, DOC2A, PDGFRB, SEMA4A, AMOT, NLGN1, PALM, ACTR2, ROCK1, PLAU, FASLG, GDI1, LPAR1, PFN2, ATP10A, LYAR, MIEN1, PYCARD, DDX3X, PFN3, TULP1, NTF3, CLDN1, MYOC, FCGR2B,
DDR2, DLL1, CCR7, KATNBL1, DDHD1, CDC16, NLGN2, KIT, BMPR1A, LIMCH1, COL16A1, SNX7, CROCC, AHSG, CPAP, ANKFY1, GPR65, ANKRD1, PSEN1, GSK3B, ADCY10, SKAP1, NFE2L2, WASF2, MCU,
PTPN23, SYNPO, CNOT2, MLLT11, ATP8A2, SMURF1, LRRC7, CASP1, PRKCQ, FPR2, VEGFA, TENM3, IQSEC2, SMAD3, BCL2L11, SYNPO2, ALOX15, USP50, CCT7, BTC, ARAP1, ATG2A, COBL, DDX56, LYN,
ICE1, DDX11, NBN, ISLR2, MIEF2, LRRK2, HRG, ACTR3, FUZ, CCL19, NPTN, MRE11, CAV3, PLK4, RASIP1, MIR200C, CUL7, TBC1D5, CCDC15, CORO1B, ANAPC5, RHOU, MYC, FMR1, CD151,
ZDHHC1, SLITRK2, CCN2, IFT20, MIR17, WASL, AP2B1, GZMK, DVL2, CNOT6L, RUNX1, DISC1, AXL, MAD1L1, CEP295, RIMBP2, TCP1, BBS4, CRBN, SHOC2, PTK6, CLASP2, ARHGEF7, MAPRE1, GDF2,
STUB1, ITSN1, AUTS2, RAPGEF1, RUVBL1, EPHA3, RAB3GAP2, CKAP5, EREG, APOA5, TACR1, ROBO1, MEIOSIN, RAD51AP1, ATR, FBXW8, PDXP, MIR431, ATAD1, NEURL1, MYO18A, PLXNC1, CD5L, PFN1, ZMYND10,
AKAP9, BAIAP2L2, PGAM5, TUB, TRABD2A, VIL1, FHOD1, RHOQ, CD14, COLEC10, EFNA5, EDN3, SCARF1, CEP135, ADNP, IRX3, F2RL1, TAC1, NRP1, BAG4, PLPPR5, PPP3CB, PIP4K2A, PROM2, HNRNPD,
PPFIA1, PLA2G5, CCT2, FCN3, APPL2, PKIB, CCDC88A, GABARAP, PPM1F, TNKS, LRP4, CCL21, TOGARAM1, CLEC7A, PSMC6, PFDN2, PRKACA, SMC2
